Organism: Homo sapiens
Source: ChEA3 tissue library, lung
Content: genes co-expressed with the factor in samples of this tissue

Co-expressed genes (300):
PIF1, LYPD5, CDK5RAP1, FAAP24, RNASEH1, MTATP6P27, WDR62, ZGRF1, KIF18B, ZSCAN25, BIRC5, AIRIM, RPL23AP2, ATAD5, TCHP, LRRC49, TNPO3, PNPT1, FSD1, LCA5L, WDR76, PRR13P5, JRK, SPC24, RP11-310N16.1,
ACTL11P, TMEM145, CAMKMT, CENPK, APC2, HNRNPA1P67, FAAP20, PCLAF, YBX1P3, PUS1, NUSAP1, PTP4A2, MRPS33, TIMELESS, DHFR, RBMX2P3, ELAVL1, ZRANB3, KIFC1, ADRA1A, HNRNPR, GTSE1, ESPL1, OLA1P3, NFATC2IP,
CASP16P, POLE, TONSL, MRI1, CDC45, AUNIP, FKBP14, RHNO1, AFG2A, SPRYD7, ARHGEF39, BDH1, FBXO5, PRPSAP1, VDAC1P4, RP11-208P4.1, MCM10, NCAPG2, RDH13, CHAF1A, POLA2, MCM5, RP3-340B19.2, BLM, ZNF850,
CENPA, CEP89, PKMYT1, NCAPH, ZBTB3, UHRF1, ADD2, FANCG, CHAF1B, INCENP, ABCB9, BRI3BP, MAGI2, ORC1, MYBL2, KHDC1, RAD54L, SMARCAL1, FAM209B, UNC79, NKIRAS2, RP11-96C23.11, MSI1, RP11-481K16.2, ZNF526,
LTO1, FAM186A, MAST1, C8orf48, GSTZ1, EIF2B4, SRSF12, BUB1B, RRM2, MCM3, CSNK1E, CDCA8, PANO1, DBF4B, SGO1, MCM2, CDCA5, THOP1, CLSPN, DHODH, RP11-77H9.1, ASF1B, MELK, NCAPD3, RP11-809N15.3,
SNF8, CHEK2, SEH1L, POLQ, MCM7, SYTL4, FAM216A, TMPRSS11BNL, ESCO2, DNMT1, LYRM7, RFC5, VPS33A, KNL1, PAQR4, SPAG5, PGAM5, LIN9, TVP23C, KNSTRN, KLHL27, ATP1B4, FANCI, GPR37L1, PRR3,
DTL, ZFP64, FRRS1L, CEP78, LCN12, CCDC150, GEMIN6, GINS2, TICRR, CLDN16, TEDC2, RPS11P6, MCM4, KIF15, FOXM1, RBL1, HJURP, SGTB, ZFP14, CDCA3, NUP155, SCRG1, CENPO, SGO2, RP11-64B16.2,
SKP2, PPP1R37, FAM161A, EXO1, DUSP28, NCAPD2, LLPH, KLK2, RAD51AP1, NFYC, MYO19, CKAP2L, STIL, DIAPH3, FCF1, UBE2T, PLK1, LHX2, NUP62, NASP, CEP250, WDHD1, EZH2, ANKRD16, BCL2L15,
ZYG11A, RNGTT, RPL23AP57, PRDM15, CDT1, CDC6, NFS1, AC019109.1, TPX2, ZWILCH, AP4S1, RTBDN, ALYREF, ATAD2, PRIM1, CCNA2, BUB1, GOLGA8R, FAM111B, CA5A, ATP5MF, RIPPLY2, FTLP3, E2F1, TOP6BL,
ZNF583, DSN1, HROB, BRCA1, KIF5A, DBF4, UQCC1, WDR17, CEP135, UBA52, RUNDC3A, BRME1, DLGAP5, RAD9A, FTLP6, MSH2, DDX11, PROSER3, CHRNA7, GOLGA6L22, KLHL26, MCIDAS, LRRC57, TYMS, USP9YP4,
NUP43, CEACAM8, SKA1, AGAP12P, SLC26A8, GSDMA, LCN15, RCC1, MTBP, DIS3L, MSH6, ACSM2B, GFM1, KIF2C, MSH5, CDC25A, RHOBTB3, P2RX5-TAX1BP3, FEN1, NDC80, ARHGAP42P4, TRABD2A, GEMIN2, LIG1, POLR2D,
FIRRM, UBE2S, TBC1D31, SCLY, BRCA2, SLC52A1, RP11-624J6.2, ZNF554, BSN, C8orf74, FANCA, CDC25C, GINS4, C1orf167, BRIP1, HELLS, ARL10, IQGAP3, GALNT9, MAD2L1, MYOZ3, TRAIP, HOXC10, KNTC1, ARHGAP11A

Transcription factor: E2F2 (E2F transcription factor 2)
